Organism: Sus scrofa
Source: Gene Ontology annotations
Aspect: cellular component
Evidence codes: IBA biological aspect of ancestor

Genes annotated directly (2):
- DMXL1 (Dmx like 1): part of, IBA
- ROGDI (rogdi atypical leucine zipper): part of, IBA

GO term: RAVE complex
A multisubunit complex that in Saccharomyces is composed of three subunits, Rav1p, Rav2p and Skp1p. Acts transiently to catalyze assembly of cytoplasmic V1, with membrane embedded V0 to form the V-ATPase holoenzyme.
Identifier: GO:0043291
Parent terms: is a protein-containing complex; part of cytoplasm
